organic cyclic compound biosynthetic process (GO:1901362)
Drosophila melanogaster, FlyEnrichr library GO Biological Process 2018

Set type: genes annotated to a Gene Ontology biological process

Genes (30):
bw, ca, car, cd, cin, cm, cn, dare, dor, g, kar, Las, lt, mal, Mocs1, or, p, P5CS, Rab32, rb, sit, st, t, Uba4, Uro,
v, w, yellow-f, yellow-f2, z
